Organism: Homo sapiens
Source: ChEA3, Enrichr query co-occurrence library
Content: the 300 genes that most often appear with the factor in gene lists submitted for enrichment analysis

Co-occurring genes (294):
ZIC1, ZIC2, EBF1, PAX3, OTX2, NR2F2, EBF3, LPAR1, ZIC3, SLC6A2, TFAP2B, TBX15, MEIS2, TFAP2A, MSX1, IRX2, PAX6, MEIS1, CACNA1A, PCDH8, EBF2, ZIC5, PITX2, SOX2, PROX1,
PTP4A3, LHX9, ESRRG, NR2F1, OSER1, GBX2, EOMES, ONECUT2, SHOX2, LHFPL3, EN2, CBLN1, NEUROD1, IRX1, MECOM, LHX2, ALX4, CHD6, PAX7, PRDM16, LHX1, SOX11, PXDN, SOX1, NR2E1,
SULF1, ADAM12, ISL1, TCF7L2, NFIB, EN1, SATB2, ZFHX3, POU3F2, FOXG1, SP8, NFIA, WNT5A, LMX1A, TBR1, BARHL2, DACH1, FEZF2, BHLHE40, FOXC1, POU4F1, GATA3, INSM1, SFRP1, IRX5,
BDNF, RFX4, SLIT2, DLK1, PRRX1, ASCL1, SOX9, NRN1, CDH19, POU3F3, DLX1, PDE10A, NFIX, TWIST1, NTRK2, BMP7, PTPRN2, ALDH1A2, CADPS2, CACNA1E, DLEC1, SALL1, RBFOX1, NR4A2, OTX1,
ELAVL2, PDGFRA, CDH8, FGFR2, NEFM, BMP4, HOXC4, GRIK5, EMX2, PLPPR3, MRTFA, PDZRN3, ZFHX4, LHX8, NXPH1, CDH6, IRX3, GLIS3, ONECUT1, RUNX1T1, TBX5, ROBO1, CELF4, BHLHE22, CDH11,
EYA4, GFRA1, FOXB1, NELL2, EGR1, TBX3, COL4A2, HAND2, RSPO2, LEF1, TENM4, COL12A1, SIM1, COL1A2, RARB, IGFBP5, NTN1, DLX5, DCC, MAFB, GRIK3, BCL11B, LGALSL, NEUROG2, CYP26B1,
EGR2, DMRTA2, ADCYAP1, TFAP2C, CDH4, GAD1, UNCX, BCL11A, NRXN3, PAX9, SFRP2, PENK, PCDH7, PAPPA, TBX18, COL1A1, LYPD1, TBX2, MSX2, KCNMA1, GDNF, NRXN1, CXXC1, ZFPM2, NCOA3,
GAD2, FOXP2, FBN2, COL2A1, EPHA4, NPPC, DLX6, TENM2, ROBO2, EFNA5, VAX1, TINAGL1, ID4, SIX3, SORCS3, KIF26B, CXCL12, PAX2, SPOCK1, LHX5, NPAS3, CACNA2D3, MAB21L1, VAT1L, FOXC2,
EDNRB, ENPP2, CYP1B1, NHLH2, PKNOX2, CADM1, PCDH17, OLIG2, PCDH10, PAX5, GLI3, NTF3, NTRK3, DDR2, TNC, DPP6, FZD1, SOX6, TSHZ3, ST8SIA2, ZBTB16, FOS, EPHA3, CDH13, CADPS,
OPCML, NPRL3, UNC5C, KLF4, EPHB1, TGFBI, PDE1C, GATA4, SLC17A6, NRG1, NTM, SLIT1, SIX1, NEFL, LRP1B, GRIA2, SHANK2, ERBB4, HHAT, SOX17, CLDN11, GSX1, RSPO3, FOXA1, PRDM8,
DLGAP2, RELN, SALL3, TMEM132C, CAMK2A, DLX2, EPHA7, SMOC2, EGR3, ECEL1, PCDHGA5, FMN2, FOXD1, COL5A1, SORCS2, FLI1, EYA2, ARPP21, SOX5, ESR1, FOXF2, SLC1A2, PAX1, LHX6, CCN1,
IGF2, COL4A1, SEMA6A, ZEB2, NTNG2, RGMA, OLIG3, RYR2, LMX1B, BMPR1B, FZD9, HOOK2, HOXA5, NR5A2, RGS4, FGFR1, TRPM2, DCN, CACNA1G

Transcription factor: ZIC4 (Zic family zinc finger 4)
